KCNB2
Homo sapiens, miEAA, NPInter mature

microRNAs (13):
- hsa-miR-137-3p
- hsa-miR-19a-3p
- hsa-miR-19b-1-5p
- hsa-miR-19b-2-5p
- hsa-miR-2052
- hsa-miR-29b-2-5p
- hsa-miR-302f
- hsa-miR-3119
- hsa-miR-3140-3p
- hsa-miR-32-3p
- hsa-miR-4307
- hsa-miR-599
- hsa-miR-708-3p
